regulation of fatty acid beta-oxidation
Bos taurus, Gene Ontology annotations

Any process that modulates the frequency, rate or extent of fatty acid bbeta-oxidation.

Identifier: GO:0031998
Parent terms: is a regulation of fatty acid oxidation; is a regulation of lipid catabolic process
Regulates: regulates fatty acid beta-oxidation
Child terms with annotated genes: negative regulation of fatty acid beta-oxidation (3); positive regulation of fatty acid beta-oxidation (6)
Aspect: biological process
Evidence codes: IEA electronic annotation

Genes annotated directly (3):
- ABCB11 (ATP binding cassette subfamily B member 11): involved in, IEA
- LONP2 (lon peptidase 2, peroxisomal): involved in, IEA
- TYSND1 (trypsin like peroxisomal matrix peptidase 1): involved in, IEA

Further genes annotated to more specific terms (8):
- ABCD2 (ATP binding cassette subfamily D member 2)
- AKT1 (AKT serine/threonine kinase 1)
- ETFBKMT (electron transfer flavoprotein subunit beta lysine methyltransferase)
- IRS1 (insulin receptor substrate 1)
- IRS2 (insulin receptor substrate 2)
- MTLN (mitoregulin)
- PLIN5 (perilipin 5)
- TWIST1 (twist family bHLH transcription factor 1)
